GeneRIF Biological Term Annotations
Organism: Homo sapiens
Source: Harmonizome
Statements describing functions of genes distilled from biomedical publications

ifngammar2: BAX, IFNGR1, IFNGR2, IL18R1, JAK2
thymoquineinduced: CASP8, TP53
dysimmune: CD1A, HLA-DRB1
mif173gc: MBL2, MIF
cip29: DDX39A, SARNP
potentiators: CFTR, MC1R, MC4R
cytc: BAX, CASP9, COX4I1, DIABLO
allotypic: CFH, HLA-DRB1
gardos: ACKR1, KCNN4
tnfalphail1: IL1B, TNF, TNFSF11, TNFSF14
ceacam16: CEACAM16, MYH14, TECTA, TECTB
ampa3: GRIA2, GRIA3
antioestrogen: BCAR1, NEDD9
hsrad51: RAD51, RAD51B, RAD51C
wtegfr: ABCG2, EGFR, HSP90AA1, KRAS
pdgfrab: PDGFRA, PDGFRB
epistastic: HSPA1A, TAAR6
lipidpoor: ABCA1, APOA1, APOA2, HDLC3, SAA1
igtcr: ETV6, RUNX1
argonaute12: AGO1, AGO2
spermmotility: HIBADH, HMOX1
  Any process involved in the controlled movement of a sperm cell. (Gene Ontology, GO_0030317)
mcl1128350: BAX, MCL1
imcc225: EGFR, RHOA, VAV2
dualistic: L1CAM, S100B, TNF
naked2: NKD2, TGFA
cib: CIB1, ITGA2B, NBR1, PTK2, WAS
antiplasmin: CPB2, SERPINA1, SERPINF2, TNFAIP6
epsilonrialphamediated: FCER1A, IGHE
perimyocarditis: MYD88, TICAM1
dux4c: DUX4L1, KLF15, MYF5
